PVALB+ RPH3AL+ Layer 2-5 GABAergic Neuron CL0000617
Homo sapiens, Enrichr library Azimuth Cell Types 2021

Set type: marker genes of a cell type
Resource: https://azimuth.hubmapconsortium.org/

Genes (10):
BCL11A PVALB ADAMTS17 ABTB3 RPH3AL SOX1-OT RNF144B MSRA MYO5B LRP1B
